Disease: anterior uveitis
Species: Danio rerio
Database: Alliance of Genome Resources disease annotations
Description: Inflammation of the anterior uvea comprising the iris, angle structures, and the ciliary body. Manifestations of this disorder include ciliary injection, exudation into the anterior chamber, iris changes, and adhesions between the iris and lens (posterior synechiae). Intraocular pressure may be increased or reduced.
Identifier: DOID:1407
Parent terms: is a panuveitis
Child terms with annotated genes: Behcet's disease (95); iridocyclitis (7)
Evidence codes: IEA electronic annotation

Associated genes (40):
- tnfb (tumor necrosis factor b (TNF superfamily, member 2)): implicated via orthology, IEA based on TNF (Hsa)
- cfb (complement factor B): marker via orthology, IEA based on CFB (Hsa)
- c3a.6 (complement C3a, tandem duplicate 6): marker via orthology, IEA based on C3 (Hsa)
- ccl38.1 (chemokine (C-C motif) ligand 38, duplicate 1): marker via orthology, IEA based on CCL2 (Hsa); IEA based on Ccl2 (Rno) | implicated via orthology, IEA based on CCL2 (Hsa); IEA based on CCL2 (Hsa), Ccl2 (Rno)
- mhc1zca (major histocompatibility complex class I ZCA): implicated via orthology, IEA based on HLA-B (Hsa)
- akr1b1.1 (aldo-keto reductase family 1, member B1 (aldose reductase), tandem duplicate 1): implicated via orthology, IEA based on Akr1b1 (Rno)
- c3b.2 (complement C3b, tandem duplicate 2): marker via orthology, IEA based on C3 (Hsa)
- mhc1uma (major histocompatibility complex class I UMA): implicated via orthology, IEA based on HLA-B (Hsa)
- cfhl2 (complement factor H like 2): implicated via orthology, IEA based on CFH (Hsa)
- cfhl1 (complement factor H like 1): implicated via orthology, IEA based on CFH (Hsa)
- bfb (complement component bfb): marker via orthology, IEA based on CFB (Hsa)
- tlr2 (toll-like receptor 2): implicated via orthology, IEA based on TLR2 (Hsa)
- c3a.2 (complement C3a, tandem duplicate 2): marker via orthology, IEA based on C3 (Hsa), C3 (Rno)
- cfbl (complement factor b, like): marker via orthology, IEA based on CFB (Hsa)
- nos2b (nitric oxide synthase 2b, inducible): marker via orthology, IEA based on Nos2 (Rno)
- ccr11.1 (chemokine (C-C motif) receptor 11.1): marker via orthology, IEA based on Ccr5 (Rno)
- thbd (thrombomodulin): implicated via orthology, IEA based on THBD (Hsa)
- ly97.2 (lymphocyte antigen 97, tandem duplicate 2): implicated via orthology, IEA based on Cd59b (Rno)
- ccl35.2 (chemokine (C-C motif) ligand 35, duplicate 2): implicated via orthology, IEA based on Ccl2 (Rno) | marker via orthology, IEA based on Ccl2 (Rno), Ccl3 (Rno)
- mhc1zba (major histocompatibility complex class I ZBA): implicated via orthology, IEA based on HLA-B (Hsa)
- cd59a (CD59 molecule (CD59 blood group) a): implicated via orthology, IEA based on Cd59b (Rno)
- c3b.1 (complement C3b, tandem duplicate 1): marker via orthology, IEA based on C3 (Hsa)
- mhc1zfa (major histocompatibility complex class I ZFA): implicated via orthology, IEA based on HLA-B (Hsa)
- akr1b1.2 (aldo-keto reductase family 1, member B1 (aldose reductase), tandem duplicate 2): implicated via orthology, IEA based on Akr1b1 (Rno)
- il1fma (interleukin-1 family member A): implicated via orthology, IEA based on IL1RN (Hsa) | marker via orthology, IEA based on Il1rn (Rno)
- mhc1zda (major histocompatibility complex class I ZDA): implicated via orthology, IEA based on HLA-B (Hsa)
- mhc1uba (major histocompatibility complex class I UBA): implicated via orthology, IEA based on HLA-B (Hsa)
- ly97.3 (lymphocyte antigen 97, tandem duplicate 3): implicated via orthology, IEA based on Cd59b (Rno)
- cfh (complement factor H): implicated via orthology, IEA based on CFH (Hsa)
- c3a.1 (complement C3a, tandem duplicate 1): marker via orthology, IEA based on C3 (Hsa), C3 (Rno)
- ccl38.6 (chemokine (C-C motif) ligand 38, duplicate 6): implicated via orthology, IEA based on CCL2 (Hsa), Ccl2 (Rno); IEA based on CCL2 (Hsa) | marker via orthology, IEA based on Ccl2 (Rno); IEA based on CCL2 (Hsa)
- mhc1zja (major histocompatibility complex class I ZJA): implicated via orthology, IEA based on HLA-B (Hsa)
- serpinf1 (serpin peptidase inhibitor, clade F (alpha-2 antiplasmin, pigment epithelium derived factor), member 1): marker via orthology, IEA based on Serpinf1 (Rno)
- ccl35.1 (chemokine (C-C motif) ligand 35, duplicate 1): marker via orthology, IEA based on Ccl3 (Rno)
- tnfa (tumor necrosis factor a (TNF superfamily, member 2)): implicated via orthology, IEA based on TNF (Hsa)
- c3a.4 (complement C3a, tandem duplicate 4): marker via orthology, IEA based on C3 (Hsa), C3 (Rno)
- tlr4ba (toll-like receptor 4b, duplicate a): implicated via orthology, IEA based on TLR4 (Hsa)
- c3a.3 (complement C3a, tandem duplicate 3): marker via orthology, IEA based on C3 (Hsa)
- nos2a (nitric oxide synthase 2a, inducible): marker via orthology, IEA based on Nos2 (Rno)
- mhc1zea (major histocompatibility complex class I ZEA): implicated via orthology, IEA based on HLA-B (Hsa)

Further genes annotated to more specific terms (76):
ifng1, il17a/f3, ccr2, sod1, hmox1b, prozb, icam3, crp7, il17a/f1, itga2.2, il21r.1, mbl2, ikbkg, nod2, slc11a2, zgc:101040, mhc2dbb, hbl2, itgam.2, dhcr7, vdrb, il1b, cd28, il21r.2, vdra,
serpine1, abcb4, pon1, ace, si:rp71-1f1.5, proza, si:dkey-78a14.4, tnfrsf1a, apcs, fas, mhc2dcb, tlr3, mhc2dab, mhc2d8.45b1, cd40lg, hmox1a, crp6, cat, mhc2dgb, vwf, f5, vegfab, tgfb1a, adipoqb, mmp9,
hbl1, il10, stat3, tgfb1b, crp5, crp4, il4, vim, il6, si:dkey-78a14.5, viml, itga2.3, il23r, vegfaa, cpb2, edn1, ifng1r, crp3, hbl4, irf8, zgc:103601, ptpn22, cyp1a, mmp2, adipoqa,
stat4
